Organism: Rattus norvegicus
Source: Rat Genome Database disease ontology annotations
Evidence codes: ISO sequence orthology

Genes annotated directly (44):
- Abcc8 (ATP binding cassette subfamily C member 8): ISO from ClinVar PMID:16885549
- Asxl2 (ASXL transcriptional regulator 2): ISO from ClinVar PMID:27693232
- Camk2b (calcium/calmodulin-dependent protein kinase II beta): ISO from ClinVar
- Cit (citron rho-interacting serine/threonine kinase): ISO from ClinVar PMID:25741868
- Col12a1 (collagen type XII alpha 1 chain): ISO from ClinVar PMID:16199547
- Crebbp (CREB binding lysine acetyltransferase): ISO from ClinVar PMID:25741868
- Dnhd1 (dynein heavy chain domain 1): ISO from ClinVar PMID:25741868
- Dnmt1 (DNA methyltransferase 1): ISO from ClinVar PMID:28492532
- Dyrk1a (dual specificity tyrosine phosphorylation regulated kinase 1A): ISO from ClinVar PMID:25707398
- Ezh1 (enhancer of zeste 1 polycomb repressive complex 2 subunit): ISO from ClinVar PMID:25741868
- Gatad2b (GATA zinc finger domain containing 2B): ISO from ClinVar PMID:25741868
- Gh1 (growth hormone 1): ISO from ClinVar PMID:25741868
- Gpc3 (glypican 3): ISO from ClinVar PMID:26321508
- Hadhb (hydroxyacyl-CoA dehydrogenase trifunctional multienzyme complex subunit beta): ISO from ClinVar PMID:25741868
- Hfe (homeostatic iron regulator): ISO from ClinVar PMID:25741868
- Hmbs (hydroxymethylbilane synthase): ISO from ClinVar PMID:11013452
- Hnf4a (hepatocyte nuclear factor 4, alpha): ISO from ClinVar PMID:10768098
- Iqsec2 (IQ motif and Sec7 domain ArfGEF 2): ISO from ClinVar
- Kcnj11 (potassium inwardly-rectifying channel, subfamily J, member 11): ISO from ClinVar PMID:17635943
- Kmt2e (lysine methyltransferase 2E): ISO from ClinVar PMID:25741868
- Magel2 (MAGE family member L2): ISO from ClinVar PMID:25741868
- Mast3 (microtubule associated serine/threonine kinase 3): ISO from ClinVar PMID:25741868
- Naa15 (N(alpha)-acetyltransferase 15, NatA auxiliary subunit): ISO from ClinVar PMID:25741868
- Nars2 (asparaginyl-tRNA synthetase 2, mitochondrial): ISO from ClinVar PMID:25741868
- Npc1 (NPC intracellular cholesterol transporter 1): ISO from ClinVar PMID:28492532
- Nsd1 (nuclear receptor binding SET domain protein 1): ISO from ClinVar PMID:25741868
- Padi3 (peptidyl arginine deiminase 3): ISO from ClinVar PMID:25741868
- Phip (PHIP subunit of CUL4-Ring ligase complex): ISO from ClinVar PMID:25741868
- Pigq (phosphatidylinositol glycan anchor biosynthesis, class Q): ISO from ClinVar PMID:16199547
- Pik3ca (phosphatidylinositol-4,5-bisphosphate 3-kinase, catalytic subunit alpha): ISO from ClinVar PMID:22209294
- Pomp (proteasome maturation protein): ISO from ClinVar PMID:25741868
- Psmb9 (proteasome 20S subunit beta 9): ISO from ClinVar PMID:25741868
- Ptpn11 (protein tyrosine phosphatase, non-receptor type 11): ISO from ClinVar PMID:11704759
- Raf1 (Raf-1 proto-oncogene, serine/threonine kinase): ISO from ClinVar PMID:24033266
- Rint1 (RAD50 interactor 1): ISO from ClinVar PMID:25741868
- Trio (trio Rho guanine nucleotide exchange factor): ISO from ClinVar PMID:25741868
- Trip11 (thyroid hormone receptor interactor 11): ISO from ClinVar PMID:25741868
- Ttc7a (tetratricopeptide repeat domain 7A): ISO from ClinVar PMID:25174867
- Ugp2 (UDP-glucose pyrophosphorylase 2): ISO from ClinVar PMID:25741868
- Usp9x (ubiquitin specific peptidase 9, X-linked): ISO from ClinVar PMID:25741868
- Vars2 (valyl-tRNA synthetase 2, mitochondrial): ISO from ClinVar PMID:12345
- Wac (WW domain containing adaptor with coiled-coil): ISO from ClinVar PMID:25741868
- Zbtb18 (zinc finger and BTB domain containing 18): ISO from ClinVar
- Zfx (zinc finger protein X-linked): ISO from ClinVar PMID:25741868

Disease: Neonatal Hypoglycemia, Simulating Foetopathia Diabetica
Identifier: DOID:9006009
Synonyms: Neonatal Hypoglycemia
Parent terms: is a Infant, Newborn, Diseases; is a hypoglycemia
